huMAP
Organism: Homo sapiens
Source: Enrichr
Each entry lists proteins that physically interact with the named protein or belong to its complex.

## PDHA1
Genes: STAT5B, PDHX, PDHB, ATP5F1A, DLAT, STAT5A

## PNKD
Genes: RADIL, GOLPH3L, LSS, PPFIBP1, PPARGC1B, ATRIP, MLXIP

## AP2M1
Genes: FCHO2, CLMN, KIF13A, AP2B1, AP2A2, BMP2K, AAK1

## FSCN1
Genes: PPIA, NECAP2, CELF1, WDR82, PITPNA, UBE2M

## SKP2
Genes: CDKN1C, GMNN, CDK3, CKS1B, CDK2

## SIPA1
Genes: MYO1E, MYO5C, ACTN1, MYO5B, TWF1, SSH2

## PRPF6
Genes: SART1, DDX5, USP39, SF3A3, PRPF31, PRPF40A, CDC73

## DRG1
Genes: GNL3L, NTMT1, DDX47, LRRC41, ZNF622, ZC3H15, RPS13

## MRPL21
Genes: MRPL53, MRPL54, MRPL58, MRPL28, MRPL48, MRPL38, MRPL47, MRPL34

## ZNF397
Genes: SCAND3, ZNF197, ZNF174, ZNF26, ZNF444

## CDK1
Genes: CDKN1B, CDKN1C, CKS1B, PKMYT1, SKP2

## ENSG00000108270
Genes: TBL3, ESF1, NOL10, NOC2L, WDR36

## PSMD3
Genes: PSMD13, PSMD12, PSMD5, PSMD14, PSMC2, PSMC3, PSMD4, PAAF1

## CDK11A
Genes: CDK11B, SAP30BP, ANP32B, ANP32A, ANP32E, PRP4K, U2AF2

## MTERF3
Genes: MRPL21, MRPL58, PTCD1, MRPL28, MRPL38, MRPL47, MRPL34

## ETFB
Genes: FH, HIBADH, LDHA, ETFA, PRCP, LDHAL6A

## EXOC2
Genes: EXOC5, EXOC4, EXOC6B, EXOC7, EXOC6, EXOC3

## EXOC8
Genes: EXOC5, EXOC4, EXOC6B, EXOC7, EXOC6, EXOC3, EXOC2

## SRSF6
Genes: DDX46, PPIG, SRSF5, PRPF40A, CDC73, SRSF11

## MEGF8
Genes: MGRN1, POFUT4, CERCAM, PLXNA1, SGSH, FOXRED2

## VSIG8
Genes: LRRC15, S100A3, HEPHL1, CALHM4, DSG4

## NOLC1
Genes: RPL3, EBNA1BP2, RPL30, RPS8, RPS9, RPL27A, PES1, RPS15A

## POLR2B
Genes: TUBB, POLR2E, POLR2G, RPRD1B, RPAP2, TUBB2A, GTF2F2, TUBB4B

## POLR2I
Genes: RECQL5, POLR2E, POLR2F, POLR2G, GPN1, RPRD1B, RPAP2, POLR2K

## POLR2L
Genes: POLR1B, POLR1D, POLR2E, GPN1, POLR2H

## MAGIX
Genes: TJP1, CDC23, ANAPC16, CDC26, CDC27, CDC16, ANAPC5, ANAPC2

## FKBP6
Genes: EEF2K, OSBP, AGAP3, CDC37L1, PDE4A, USP19

## MRPL34
Genes: MRPL53, MRPL58, MRPL28, MRPL38, MRPL47

## AQR
Genes: RAB43, PRPF19, DHX35, CCDC12, ZNF830

## HNRNPH1
Genes: SYNCRIP, HNRNPK, HNRNPA2B1, HNRNPH2, HNRNPA1L2, TARDBP, MTREX

## HNRNPF
Genes: SYNCRIP, HNRNPK, HNRNPA2B1, HNRNPH1, HNRNPH2, HNRNPA1L2, HNRNPA3, MTREX

## ACLY
Genes: HNRNPK, HNRNPA2B1, HNRNPH1, HNRNPF, HNRNPA3

## CENPK
Genes: CENPU, CENPH, CENPM, CENPN, CENPO, ITGB3BP, CENPT

## NDUFS6
Genes: NDUFA7, NDUFB7, NDUFA12, GOLT1B, NDUFA2, NDUFS1, NDUFV2, NDUFV1

## NDUFB8
Genes: NDUFA8, NDUFA7, NDUFS8, NDUFB5, NDUFB4, NDUFS4, NDUFS3, NDUFB1

## PELP1
Genes: WDR18, TEX10, LAS1L, NOL9, SENP3

## GTF2H1
Genes: ERCC3, GTF2H2, GTF2H3, GTF2H4, GTF2H5

## PPP1CB
Genes: PPP1CC, ABLIM1, MYO5C, NEXN, ACTRT1, LIMA1

## MRPL48
Genes: MRPL58, MRPL28, MRPL38, MRPL47, MRPL34

## MRPL52
Genes: MRPL53, MRPL21, MRPL58, MRPL28, MRPL38

